Organism: Homo sapiens
Source: Enrichr library Orphanet Augmented 2021
Set type: genes associated with a disease
Resource: http://www.orphadata.org/

Genes (101):
- PSMB6 (proteasome 20S subunit beta 6)
- TUBG1 (tubulin gamma 1)
- NME2 (NME/NM23 nucleoside diphosphate kinase 2)
- PHB1 (prohibitin 1)
- MRPL17 (mitochondrial ribosomal protein L17)
- FARSA (phenylalanyl-tRNA synthetase subunit alpha)
- NDUFAB1 (NADH:ubiquinone oxidoreductase subunit AB1)
- SNRNP25 (small nuclear ribonucleoprotein U11/U12 subunit 25)
- EIF5A (eukaryotic translation initiation factor 5A)
- AHCY (adenosylhomocysteinase)
- IMPDH2 (inosine monophosphate dehydrogenase 2)
- SNRPC (small nuclear ribonucleoprotein polypeptide C)
- EIF4EBP1 (eukaryotic translation initiation factor 4E binding protein 1)
- POLD2 (DNA polymerase delta 2, accessory subunit)
- PRMT1 (protein arginine methyltransferase 1)
- CCT6A (chaperonin containing TCP1 subunit 6A)
- PSMD8 (proteasome 26S subunit, non-ATPase 8)
- SHMT2 (serine hydroxymethyltransferase 2)
- PGAM1 (phosphoglycerate mutase 1)
- PSMD2 (proteasome 26S subunit ubiquitin receptor, non-ATPase 2)
- POP7 (POP7 ribonuclease P/MRP subunit)
- MRPL37 (mitochondrial ribosomal protein L37)
- GPI (glucose-6-phosphate isomerase)
- COX8A (cytochrome c oxidase subunit 8A)
- TMEM106C (transmembrane protein 106C)
- TUBB4B (tubulin beta 4B class IVb)
- PHB2 (prohibitin 2)
- CCT3 (chaperonin containing TCP1 subunit 3)
- NDUFA8 (NADH:ubiquinone oxidoreductase subunit A8)
- PSMB5 (proteasome 20S subunit beta 5)
- HSD17B10 (hydroxysteroid 17-beta dehydrogenase 10)
- GSS (glutathione synthetase)
- CCT7 (chaperonin containing TCP1 subunit 7)
- VDAC2 (voltage dependent anion channel 2)
- TPI1 (triosephosphate isomerase 1)
- DCTPP1 (dCTP pyrophosphatase 1)
- ALDOA (aldolase, fructose-bisphosphate A)
- CCT4 (chaperonin containing TCP1 subunit 4)
- MRPL14 (mitochondrial ribosomal protein L14)
- TUBA1B (tubulin alpha 1b)
- CDK4 (cyclin dependent kinase 4)
- TUFM (Tu translation elongation factor, mitochondrial)
- EIF6 (eukaryotic translation initiation factor 6)
- PRDX4 (peroxiredoxin 4)
- RUVBL2 (RuvB like AAA ATPase 2)
- GAPDH (glyceraldehyde-3-phosphate dehydrogenase)
- MTFP1 (mitochondrial fission process 1)
- CYC1 (cytochrome c1)
- C1QBP (complement C1q binding protein)
- PARK7 (Parkinsonism associated deglycase)
- SNRPD2 (small nuclear ribonucleoprotein D2 polypeptide)
- ATP5F1B (ATP synthase F1 subunit beta)
- PKM (pyruvate kinase M1/2)
- NHP2 (NHP2 ribonucleoprotein)
- ECHS1 (enoyl-CoA hydratase, short chain 1)
- CKS2 (CDC28 protein kinase regulatory subunit 2)
- MRPS2 (mitochondrial ribosomal protein S2)
- PSMC3 (proteasome 26S subunit, ATPase 3)
- PGK1 (phosphoglycerate kinase 1)
- MRPL28 (mitochondrial ribosomal protein L28)
- EIF3I (eukaryotic translation initiation factor 3 subunit I)
- PSMB7 (proteasome 20S subunit beta 7)
- SAE1 (SUMO1 activating enzyme subunit 1)
- ENO1 (enolase 1)
- KPNA2 (karyopherin subunit alpha 2)
- UQCRC1 (ubiquinol-cytochrome c reductase core protein 1)
- MRPL11 (mitochondrial ribosomal protein L11)
- UBE2T (ubiquitin conjugating enzyme E2 T)
- NME1 (NME/NM23 nucleoside diphosphate kinase 1)
- CIAPIN1 (cytokine induced apoptosis inhibitor 1)
- LDHA (lactate dehydrogenase A)
- VDAC1 (voltage dependent anion channel 1)
- PRMT5 (protein arginine methyltransferase 5)
- NAXE (NAD(P)HX epimerase)
- PHPT1 (phosphohistidine phosphatase 1)
- STOML2 (stomatin like 2)
- MIF (macrophage migration inhibitory factor)
- MRPL12 (mitochondrial ribosomal protein L12)
- MRPS7 (mitochondrial ribosomal protein S7)
- ERAL1 (Era like 12S mitochondrial rRNA chaperone 1)
- ATP5MF (ATP synthase membrane subunit f)
- ATP5MC1 (ATP synthase membrane subunit c locus 1)
- MDH2 (malate dehydrogenase 2)
- TK1 (thymidine kinase 1)
- TEDC2 (tubulin epsilon and delta complex 2)
- TMEM147 (transmembrane protein 147)
- PRDX1 (peroxiredoxin 1)
- STRA13
- RPL26L1 (ribosomal protein L26 like 1)
- CCDC51 (coiled-coil domain containing 51)
- FEN1 (flap structure-specific endonuclease 1)
- XRCC6 (X-ray repair cross complementing 6)
- RAN (RAN, member RAS oncogene family)
- MRPL15 (mitochondrial ribosomal protein L15)
- CCNB1 (cyclin B1)
- SNRPB (small nuclear ribonucleoprotein polypeptides B and B1)
- STIP1 (stress induced phosphoprotein 1)
- LSM4 (LSM4 homolog, U6 small nuclear RNA and mRNA degradation associated)
- SLC25A5 (solute carrier family 25 member 5)
- MRPL51 (mitochondrial ribosomal protein L51)
- CCT5 (chaperonin containing TCP1 subunit 5)

Gene set: Triose phosphate-isomerase deficiency ORPHA:868
